Gene list: KEGG_PHENYLALANINE_METABOLISM
Species: Homo sapiens
Database: MSigDB 2026.2.Hs, KEGG legacy pathways
Description: Phenylalanine metabolism
Exact source: hsa00360

Members (18):
MAOB, HPD, IL4I1, PRDX6, AOC2, ALDH3B1, AOC3, NAA80, GOT2, DDC, PAH, MIF, GOT1, TAT, ALDH1A3, ALDH3A1, ALDH3B2, MAOA
